Thymus hyperplasia
Homo sapiens, Human Phenotype Ontology gene annotations

Enlargement of the thymus.

Identifier: HP:0010516
Synonyms: Enlarged thymus; Thymic hyperplasia
Parent terms: is a Abnormal thymus morphology

Genes with this phenotype in their diseases (6):
- AKT1 (AKT serine/threonine kinase 1): Proteus syndrome (ORPHA:744, occasional)
- ALG14 (ALG14 UDP-N-acetylglucosaminyltransferase subunit): myopathy, epilepsy, and progressive cerebral atrophy (OMIM:619036, 1/4)
- MTHFR (methylenetetrahydrofolate reductase): Isolated anencephaly (ORPHA:563609, occasional)
- PTEN (phosphatase and tensin homolog): Proteus-like syndrome (ORPHA:2969, occasional)
- TNF (tumor necrosis factor): immunodeficiency 127 (OMIM:620977, 1/2)
- VANGL2 (VANGL planar cell polarity protein 2): Isolated anencephaly (ORPHA:563609, occasional)
